Organism: Bos taurus
Source: Gene Ontology annotations
Aspect: cellular component
Evidence codes: IDA direct assay; IEA electronic annotation; ISS sequence or structural similarity

Genes annotated directly (8):
- AGRP (agouti related neuropeptide): located in, IEA; ISS
- CSN1S1 (casein alpha s1): located in, IDA (part of mammary gland) PMID:5168866
- CSN1S2 (casein alpha-S2): located in, IDA (part of mammary gland) PMID:5168866
- CSN2 (casein beta): located in, IDA (part of mammary gland) PMID:5168866
- CSN3 (casein kappa): located in, IDA (part of mammary gland) PMID:5168866
- ERO1A (endoplasmic reticulum oxidoreductase 1 alpha): located in, ISS; IEA
- RESP18 (regulated endocrine specific protein 18): located in, ISS; IEA
- SDF4 (stromal cell derived factor 4): located in, IEA; ISS

Genes annotated directly: located in, IEA (4):
- HSPG2 (heparan sulfate proteoglycan 2)
- ZG16 (zymogen granule protein 16)
- LAMA1 (laminin subunit alpha 1)
- ABCC5 (ATP binding cassette subfamily C member 5)

GO term: Golgi lumen
The volume enclosed by the membranes of any cisterna or subcompartment of the Golgi apparatus, including the cis- and trans-Golgi networks.
Identifier: GO:0005796
Synonyms: Golgi apparatus lumen
Parent terms: is a intracellular organelle lumen; part of Golgi apparatus
